Organism: Caenorhabditis elegans
Source: WormEnrichr library GO Biological Process AutoRIF
Set type: genes linked to the term through PubMed papers that mention both

Genes (136):
aak-2, acy-3, ain-1, ajm-1, alkb-8, alx-1, atad-3, atfs-1, ccpp-1, cdk-1, ced-4, cgh-1, chn-1, cki-1, ckk-1, clk-1, cmk-1, cpb-1, cpb-3, crh-1, cul-6, cup-5, daf-12, daf-16, daf-2,
daf-36, dbl-1, did-2, dlk-1, dve-1, eat-4, eftu-2, egl-45, ego-2, elt-1, ero-1, exc-6, F15E6.3, farl-11, fat-1, fat-2, fat-3, fat-4, fic-1, flp-2, fog-1, gcy-33, gcy-35, gfat-1, glb-5,
gld-1, gld-2, gld-3, glr-1, grl-21, gsk-3, haf-1, hlh-30, hmp-2, hmr-1, hpo-19, hsf-1, hsp-6, hsp-70, ife-1, ife-5, ifg-1, isp-1, jmjd-1.2, jmjd-3.1, jnk-1, K07C5.2, kgb-1, let-711, lig-4,
lin-28, lin-41, mars-1, meg-1, mev-1, mif-3, mrp-4, nduf-7, neg-1, nhr-1, nhr-25, nhr-49, nhr-67, nhr-8, ogt-1, oma-1, oma-2, pdk-1, pdl-1, pha-4, pmk-3, pos-1, ptr-24, puf-8, rab-7,
rei-1, rnp-3, rrf-1, rsks-1, sas-1, sca-1, sek-3, sir-2.1, skn-1, smo-1, sod-3, sod-5, spn-4, ssu-1, T05H4.4, tald-1, tiar-1, tiar-2, tir-1, tln-1, ttll-11, ubc-18, ubc-20, ubc-22, ucr-11,
ulp-1, ulp-2, unc-30, unc-54, unc-55, unc-62, usp-50, vab-1, vpr-1, xbp-1, ztf-8

Set: cytoplasmic translation (GO:0002181)
